Relations of Homo sapiens GLRX3 in curated interaction databases, through Pathway Commons

GLRX3 interacts with AAR2 (BioGRID) [PMID 28515276]; ADAMTSL3 (IntAct/BioGRID) [PMID 32296183]; ADAMTSL4 (IntAct/BioGRID) [PMID 16189514]; AGR2 (BioGRID) [PMID 30575818]; AHCY (IntAct) [PMID 28877994]; AHNAK2 (IntAct/BioGRID) [PMID 28514442]; ALKBH3 (IntAct/BioGRID) [PMID 25416956]; API5 (BioGRID) [PMID 26344197]; ATG13 (BioGRID) [PMID 35271311]; BAP1 (BioGRID) [PMID 35446349]; BCL2L14 (IntAct/BioGRID) [PMID 30833792]; BCL6 (IntAct/BioGRID) [PMID 27107012]; BOLA1 (IntAct/BioGRID) [PMID 25416956, 26186194, 28514442, 29892012, 32296183, 33961781]; BOLA2 (IntAct/BioGRID) [PMID 27519415, 32296183, 33961781]; BOLA2B (IntAct/BioGRID) [PMID 27519415, 32296183, 33961781]; BOLA3 (IntAct/BioGRID) [PMID 32296183]; BRD4 (BioGRID) [PMID 32416067]; CA9 (IntAct/BioGRID) [PMID 26871637, 32296183]; CAMK1 (IntAct/BioGRID) [PMID 32707033]; CBLB (IntAct/BioGRID) [PMID 25416956]; CBX1 (BioGRID) [PMID 35271311]; CCDC124 (BioGRID) [PMID 35831314]; CCHCR1 (IntAct/BioGRID) [PMID 27107012]; CCNF (BioGRID) [PMID 36114006]; CDC20B (IntAct) [PMID 32296183].
GLRX3 interacts with CERCAM (IntAct/BioGRID) [PMID 32296183]; CFTR (IntAct) [PMID 36012204]; CGGBP1 (IntAct/BioGRID) [PMID 25416956]; CIAO1 (IntAct/BioGRID) [PMID 23891004, 27519415]; CIAO2B (BioGRID) [PMID 23891004]; CIAPIN1 (IntAct/DIP/BioGRID) [PMID 16189514, 21516116, 25416956, 26186194, 26302480, 27519415 and 5 more]; COASY (BioGRID) [PMID 22863883]; COL8A1 (IntAct/BioGRID) [PMID 32296183]; CTTN (IntAct) [PMID 28877994]; DCUN1D1 (BioGRID) [PMID 22863883]; DHX40 (BioGRID) [PMID 35831314]; DNA2 (BioGRID) [PMID 33961781]; DNAAF1 (IntAct/BioGRID) [PMID 27173435]; DST (BioGRID) [PMID 35831314]; DUSP9 (BioGRID) [PMID 27432908]; E2F1 (IntAct) [PMID 34591642]; EED (BioGRID) [PMID 30595380, 31527584]; EFEMP2 (IntAct/BioGRID) [PMID 16189514]; EFHD2 (BioGRID) [PMID 22863883]; EGLN3 (BioGRID) [PMID 26972000]; EMC9 (BioGRID) [PMID 35271311]; ENG (IntAct/BioGRID) [PMID 31540324]; EP300 (BioGRID) [PMID 30110629]; ERBB2 (IntAct/BioGRID) [PMID 31980649]; EWSR1 (BioGRID) [PMID 24999758].
GLRX3 interacts with FAM118A (IntAct/BioGRID) [PMID 25416956]; FGB (BioGRID) [PMID 33961781]; FN1 (IntAct/BioGRID) [PMID 19738201]; FRA10AC1 (IntAct/BioGRID) [PMID 16169070]; GATA1 (IntAct/BioGRID) [PMID 27107012]; GCLM (BioGRID) [PMID 22863883]; GFUS (BioGRID) [PMID 22863883]; GIT1 (BioGRID) [PMID 31868085]; GMCL1 (IntAct/BioGRID) [PMID 25416956, 27107012]; GMPS (BioGRID) [PMID 32414791]; GNAZ (IntAct/BioGRID) [PMID 28514442]; GNG13 (IntAct/BioGRID) [PMID 32296183]; GRN (IntAct/BioGRID) [PMID 21516116, 25416956, 25910212, 29892012, 31515488]; HEPH (IntAct) [PMID 32296183]; HEXD (IntAct/BioGRID) [PMID 16169070]; HNRNPH1 (BioGRID) [PMID 35271311]; HSD3B7 (IntAct/BioGRID) [PMID 32296183]; HSPA5 (BioGRID) [PMID 36042349]; IDH1 (BioGRID) [PMID 22863883]; IGF1R (IntAct) [PMID 34591642]; IHO1 (IntAct/BioGRID) [PMID 27107012]; IKBKE (IntAct) [PMID 17353931]; IKZF1 (IntAct/BioGRID) [PMID 25416956]; IL10 (IntAct/BioGRID) [PMID 32296183]; IRX6 (IntAct/BioGRID) [PMID 32296183].
GLRX3 interacts with ISYNA1 (BioGRID) [PMID 26344197]; ITGA4 (BioGRID) [PMID 22623428]; KCTD17 (BioGRID) [PMID 33961781]; KHDRBS1 (BioGRID) [PMID 26344197]; KLHDC9 (IntAct/BioGRID) [PMID 32296183]; KLRG2 (IntAct/BioGRID) [PMID 26186194, 28514442, 33961781]; KPRP (IntAct) [PMID 32296183]; KRT31 (IntAct/BioGRID) [PMID 25416956]; KRT38 (IntAct/BioGRID) [PMID 25416956]; KRTAP1-3 (IntAct/BioGRID) [PMID 27107012]; KRTAP10-1 (BioGRID) [PMID 25416956, 32296183]; KRTAP10-11 (IntAct/BioGRID) [PMID 25416956]; KRTAP10-3 (BioGRID) [PMID 25416956]; KRTAP10-5 (IntAct/BioGRID) [PMID 25416956, 32296183]; KRTAP10-8 (IntAct/BioGRID) [PMID 25416956, 32296183]; KRTAP10-9 (IntAct/BioGRID) [PMID 25416956, 32296183]; KRTAP12-3 (IntAct/BioGRID) [PMID 32296183]; KRTAP13-1 (BioGRID) [PMID 25416956]; KRTAP4-11 (IntAct/BioGRID) [PMID 25416956, 32296183]; KRTAP4-12 (IntAct/BioGRID) [PMID 16189514, 25416956, 32296183]; KRTAP4-2 (IntAct/BioGRID) [PMID 25416956]; KRTAP4-4 (IntAct/BioGRID) [PMID 32296183]; KRTAP4-5 (IntAct/BioGRID) [PMID 32296183]; KRTAP4-7 (IntAct/BioGRID) [PMID 25416956]; KRTAP5-11 (IntAct/BioGRID) [PMID 32296183].
GLRX3 interacts with KRTAP5-3 (IntAct/BioGRID) [PMID 32296183]; KRTAP5-4 (IntAct) [PMID 32296183]; KRTAP5-6 (IntAct/BioGRID) [PMID 25416956, 29892012, 32296183]; KRTAP5-9 (IntAct/BioGRID) [PMID 25416956, 32296183]; KRTAP9-2 (IntAct/BioGRID) [PMID 25416956, 32296183]; KRTAP9-3 (IntAct/BioGRID) [PMID 32296183]; KRTAP9-8 (IntAct/BioGRID) [PMID 32296183]; LCE2D (IntAct/BioGRID) [PMID 25416956, 32296183]; LMTK3 (IntAct/BioGRID) [PMID 35384245]; LNX1 (IntAct/BioGRID) [PMID 32296183]; LNX2 (IntAct/BioGRID) [PMID 27107012]; LRIG1 (IntAct/BioGRID) [PMID 29317492]; LRRK2 (IntAct) [PMID 31046837]; MAP3K3 (IntAct/BioGRID) [PMID 25416956, 29892012]; MAP3K7 (IntAct/BioGRID) [PMID 32707033]; MAPK6 (IntAct/BioGRID) [PMID 21900206]; MAPKBP1 (IntAct/BioGRID) [PMID 25416956, 32296183]; MAPT (IntAct) [PMID 35063084]; MDFI (IntAct/BioGRID) [PMID 27107012]; METAP1 (IntAct/BioGRID) [PMID 32296183]; MMS19 (BioGRID) [PMID 22678362]; MOXD1 (IntAct/BioGRID) [PMID 25416956, 29892012, 32296183]; MYG1 (BioGRID) [PMID 22863883]; NAA40 (IntAct/BioGRID) [PMID 28514442, 33961781]; NADK (IntAct/BioGRID) [PMID 16189514].
GLRX3 interacts with NAPA (IntAct) [PMID 28877994]; NAPG (IntAct) [PMID 28877994]; NCAPH (BioGRID) [PMID 35271311]; NDOR1 (IntAct/BioGRID) [PMID 27519415, 33961781]; NOTCH2NLA (IntAct/BioGRID) [PMID 25416956]; NTF4 (IntAct/BioGRID) [PMID 32296183]; NTRK1 (BioGRID) [PMID 25921289]; OLFM3 (IntAct/BioGRID) [PMID 25416956]; OSGEP (BioGRID) [PMID 26344197]; P4HB (BioGRID) [PMID 26344197]; PCSK5 (IntAct/BioGRID) [PMID 25416956]; PDHB (BioGRID) [PMID 35831314]; PDIA6 (BioGRID) [PMID 26344197]; PDZD8 (BioGRID) [PMID 35271311]; PFDN5 (IntAct/BioGRID) [PMID 25416956]; PHGDH (IntAct) [PMID 28877994]; PLEKHA4 (BioGRID) [PMID 31091453]; PLEKHA7 (IntAct) [PMID 28877994]; PLEKHG4B (IntAct/BioGRID) [PMID 27107012]; PLSCR1 (IntAct/BioGRID) [PMID 16189514, 25416956]; POLD1 (BioGRID) [PMID 33961781]; PRKCQ (IntAct/BioGRID) [PMID 10636891]; PRKD2 (BIND/IntAct/BioGRID) [PMID 15231748, 32707033]; PRKN (BioGRID) [PMID 35256949, 35987950]; PRNP (IntAct/BioGRID) [PMID 29791485].
GLRX3 interacts with PSMD14 (BioGRID) [PMID 35530310]; RAB5A (BioGRID) [PMID 34079125]; RCN1 (BioGRID) [PMID 22863883]; RCOR3 (IntAct/BioGRID) [PMID 32296183]; RECK (BioGRID) [PMID 32296183]; RECQL4 (BioGRID) [PMID 29229926]; RGS20 (IntAct/BioGRID) [PMID 17353931, 25416956, 28514442, 29892012, 33961781]; RPN1 (IntAct) [PMID 28877994]; RPN2 (BioGRID) [PMID 36168628]; RPRD1B (IntAct) [PMID 28877994]; RPSA (IntAct) [PMID 28877994]; RRBP1 (IntAct) [PMID 28877994]; RRM1 (IntAct/BioGRID) [PMID 28514442, 33961781]; RSPRY1 (IntAct) [PMID 28877994]; SAFB (IntAct) [PMID 28877994]; SDC4 (IntAct) [PMID 28877994]; SEC13 (IntAct) [PMID 28877994]; SEC23A (IntAct) [PMID 28877994]; SEC23B (IntAct) [PMID 28877994]; SEC24C (IntAct) [PMID 28877994]; SEH1L (IntAct) [PMID 28877994]; SEMA7A (IntAct) [PMID 28877994]; SEPHS1 (IntAct) [PMID 28877994]; SEPTIN2 (IntAct) [PMID 28877994]; SEPTIN7 (IntAct) [PMID 28877994].
GLRX3 interacts with SERPINH1 (IntAct) [PMID 28877994]; SET (IntAct) [PMID 28877994]; SETD1A (IntAct) [PMID 28877994]; SF1 (IntAct) [PMID 28877994]; SFPQ (IntAct) [PMID 28877994]; SGF29 (IntAct) [PMID 28877994]; SGTA (IntAct) [PMID 28877994]; SH3GL1 (IntAct/BioGRID) [PMID 28877994, 35271311]; SH3KBP1 (IntAct) [PMID 28877994]; SHKBP1 (IntAct) [PMID 28877994]; SIPA1L3 (IntAct) [PMID 28877994]; SLBP (IntAct) [PMID 28877994]; SMARCC1 (IntAct/BioGRID) [PMID 32296183]; SMN1 (IntAct) [PMID 28877994]; SMN2 (IntAct) [PMID 28877994]; SMTN (IntAct) [PMID 28877994]; SNRNP70 (IntAct) [PMID 28877994]; SNW1 (IntAct) [PMID 28877994]; SNX9 (IntAct) [PMID 28877994]; SORBS1 (IntAct) [PMID 28877994]; SORBS2 (IntAct) [PMID 28877994]; SOX7 (IntAct/BioGRID) [PMID 25416956]; SPINT1 (IntAct) [PMID 28877994]; SPTAN1 (IntAct) [PMID 28877994]; SPTBN1 (IntAct) [PMID 28877994].
GLRX3 interacts with SQSTM1 (IntAct) [PMID 28877994]; SRC (IntAct/BioGRID) [PMID 28514442, 28877994]; SRRM2 (IntAct) [PMID 28877994]; SRRT (IntAct) [PMID 28877994]; SSR1 (IntAct) [PMID 28877994]; STAU1 (IntAct/BioGRID) [PMID 25416956]; STK32B (IntAct/BioGRID) [PMID 32707033]; STOML2 (IntAct) [PMID 28877994]; STON2 (IntAct) [PMID 28877994]; STRA6 (IntAct/BioGRID) [PMID 32296183]; SUGT1 (BioGRID) [PMID 22863883]; SWSAP1 (IntAct) [PMID 31665741]; SYT6 (BioGRID) [PMID 33961781]; TAL1 (HPRD) [PMID 14729962]; TBC1D23 (BioGRID) [PMID 26344197]; TCF4 (IntAct/BioGRID) [PMID 25416956]; TCL1B (IntAct/BioGRID) [PMID 32296183]; TENT5C (BioGRID) [PMID 32963011]; TEX101 (IntAct/BioGRID) [PMID 30097533]; TGOLN2 (BioGRID) [PMID 35696571]; TLE5 (IntAct/BioGRID) [PMID 27107012]; TMEM25 (IntAct/BioGRID) [PMID 25416956, 29892012]; TNIK (IntAct) [PMID 17353931]; TOP3B (BioGRID) [PMID 34709727]; TP53RK (BioGRID) [PMID 26344197].
GLRX3 interacts with TRAF1 (IntAct/BioGRID) [PMID 25416956, 27107012]; TRIM25 (BioGRID) [PMID 29117863]; TRIM36 (IntAct/BioGRID) [PMID 25416956, 32296183]; TRIM42 (IntAct/BioGRID) [PMID 25416956]; TRIM67 (BioGRID) [PMID 36215168]; UGP2 (IntAct/BioGRID) [PMID 25416956]; ULK2 (IntAct) [PMID 20562859]; VCAM1 (IntAct/BioGRID) [PMID 19738201, 22623428]; VCP (BioGRID) [PMID 35562734]; ZBTB44 (IntAct/BioGRID) [PMID 25416956]; ZNF124 (IntAct/BioGRID) [PMID 32296183]; ZNF148 (IntAct/BioGRID) [PMID 25416956]; ZNF23 (IntAct/BioGRID) [PMID 21516116]; ZNF410 (IntAct) [PMID 32296183]; ZNF426 (IntAct/BioGRID) [PMID 25416956]; ZNF490 (IntAct/BioGRID) [PMID 32296183]; ZNF512B (BIND/IntAct/BioGRID) [PMID 15231748]; ZNF544 (IntAct/BioGRID) [PMID 25416956]; ZNF774 (IntAct/BioGRID) [PMID 32296183]; ZRANB1 (BioGRID) [PMID 35944360].
GLRX3 is affected by di-mu-sulfido-diiron(2+) (IntAct) [PMID 14681455, 22309771, 27519415, 32910989]; glutathione (IntAct) [PMID 14681455, 22309771, 27519415, 32910989].
GLRX3 is in a complex with BOLA2 (IntAct/CORUM) [PMID 14681455, 22309771, 27519415, 32910989]; BOLA2B (IntAct/CORUM) [PMID 14681455, 22309771, 27519415, 32910989].